Organism: Homo sapiens
Source: Human Phenotype Ontology gene annotations

Genes with this phenotype in their diseases (94):
- CC2D2A (coiled-coil and C2 domain containing 2A): Joubert syndrome 9 (OMIM:612285, 1/20); Joubert syndrome with oculorenal defect (ORPHA:2318, occasional); Meckel syndrome (ORPHA:564, very frequent)
- AIPL1 (AIP like 1 HSP90 co-chaperone): Leber congenital amaurosis (ORPHA:65, frequent)
- FLNA (filamin A): Otopalatodigital syndrome type 2 (ORPHA:90652, occasional)
- CRB1 (crumbs cell polarity complex component 1): Leber congenital amaurosis (ORPHA:65, frequent)
- ARHGAP31 (Rho GTPase activating protein 31): Adams-Oliver syndrome 1 (OMIM:100300); Adams-Oliver syndrome (ORPHA:974, occasional)
- TMEM231 (transmembrane protein 231): Joubert syndrome with oculorenal defect (ORPHA:2318, occasional); Meckel syndrome (ORPHA:564, very frequent)
- TMEM138 (transmembrane protein 138): Joubert syndrome 16 (OMIM:614465, 1/12); Joubert syndrome with oculorenal defect (ORPHA:2318, occasional)
- ZSWIM6 (zinc finger SWIM-type containing 6): acromelic frontonasal dysostosis (OMIM:603671, 11/19); Acromelic frontonasal dysplasia (ORPHA:1827, very frequent)
- CABP4 (calcium binding protein 4): Leber congenital amaurosis (ORPHA:65, frequent)
- ZIC4 (Zic family zinc finger 4): Isolated Dandy-Walker malformation (ORPHA:217, occasional)
- TCOF1 (treacle ribosome biogenesis factor 1): Treacher-Collins syndrome (ORPHA:861, occasional)
- PAK2 (p21 (RAC1) activated kinase 2): Knobloch syndrome 2 (OMIM:618458, 1/2)
- RD3 (RD3 regulator of GUCY2D): Leber congenital amaurosis (ORPHA:65, frequent)
- CEP120 (centrosomal protein 120): Isolated Joubert syndrome (ORPHA:475, occasional); Joubert syndrome with ocular anomaly (ORPHA:220493, occasional); short-rib thoracic dysplasia 13 with or without polydactyly (OMIM:616300)
- ALX4 (ALX homeobox 4): frontonasal dysplasia with alopecia and genital anomaly (OMIM:613451, 1/2); Frontonasal dysplasia-alopecia-genital anomalies syndrome (ORPHA:228390, very frequent); parietal foramina 2 (OMIM:609597)
- DOCK6 (dedicator of cytokinesis 6): Adams-Oliver syndrome (ORPHA:974, occasional)
- ZIC1 (Zic family zinc finger 1): Isolated Dandy-Walker malformation (ORPHA:217, occasional)
- KIAA0586 (KIAA0586): Isolated Joubert syndrome (ORPHA:475, occasional)
- CEP41 (centrosomal protein 41): Isolated Joubert syndrome (ORPHA:475, occasional); Joubert syndrome with ocular anomaly (ORPHA:220493, occasional)
- FREM2 (FRAS1 related extracellular matrix 2): Fraser syndrome (ORPHA:2052, occasional)
- TMEM107 (transmembrane protein 107): Meckel syndrome (ORPHA:564, very frequent)
- NPHP1 (nephrocystin 1): Joubert syndrome with renal defect (ORPHA:220497, occasional)
- NMNAT1 (nicotinamide nucleotide adenylyltransferase 1): Leber congenital amaurosis (ORPHA:65, frequent)
- TOGARAM1 (TOG array regulator of axonemal microtubules 1): Isolated Joubert syndrome (ORPHA:475, occasional)
- RPE65 (retinoid isomerohydrolase RPE65): Leber congenital amaurosis (ORPHA:65, frequent)
- TULP1 (TUB like protein 1): Leber congenital amaurosis (ORPHA:65, frequent)
- TCTN1 (tectonic family member 1): Isolated Joubert syndrome (ORPHA:475, occasional); Meckel syndrome (ORPHA:564, very frequent)
- FGFR1 (fibroblast growth factor receptor 1): Hartsfield syndrome (ORPHA:2117, very frequent)
- KCNJ13 (potassium inwardly rectifying channel subfamily J member 13): Leber congenital amaurosis (ORPHA:65, frequent)
- LRAT (lecithin retinol acyltransferase): Leber congenital amaurosis (ORPHA:65, frequent)
- TCTN3 (tectonic family member 3): Isolated Joubert syndrome (ORPHA:475, occasional); Meckel syndrome (ORPHA:564, very frequent)
- FKTN (fukutin): muscular dystrophy-dystroglycanopathy (congenital with brain and eye anomalies), type A, 4 (OMIM:253800)
- TMEM218 (transmembrane protein 218): Isolated Joubert syndrome (ORPHA:475, occasional)
- FLNB (filamin B): atelosteogenesis type I (OMIM:108720)
- B9D2 (B9 domain containing 2): Isolated Joubert syndrome (ORPHA:475, occasional); Meckel syndrome (ORPHA:564, very frequent)
- NOTCH1 (notch receptor 1): Adams-Oliver syndrome (ORPHA:974, occasional)
- IQCB1 (IQ motif containing B1): Leber congenital amaurosis (ORPHA:65, frequent)
- TMEM216 (transmembrane protein 216): Joubert syndrome 2 (OMIM:608091); Meckel syndrome 2 (OMIM:603194, 5/9); Joubert syndrome with oculorenal defect (ORPHA:2318, occasional); 1 more
- POLR1D (RNA polymerase I and III subunit D): Treacher-Collins syndrome (ORPHA:861, occasional)
- TCTN2 (tectonic family member 2): Isolated Joubert syndrome (ORPHA:475, occasional); Meckel syndrome (ORPHA:564, very frequent); Meckel syndrome 8 (OMIM:613885, 5/5)
- PRPH2 (peripherin 2): Leber congenital amaurosis (ORPHA:65, frequent)
- POLR1C (RNA polymerase I and III subunit C): Treacher-Collins syndrome (ORPHA:861, occasional)
- MSX2 (msh homeobox 2): parietal foramina 1 (OMIM:168500)
- HYLS1 (HYLS1 centriolar and ciliogenesis associated): Isolated Joubert syndrome (ORPHA:475, occasional)
- CEP290 (centrosomal protein 290): Leber congenital amaurosis (ORPHA:65, frequent); Meckel syndrome 4 (OMIM:611134); Joubert syndrome with oculorenal defect (ORPHA:2318, occasional); 1 more
- RDH12 (retinol dehydrogenase 12): Leber congenital amaurosis (ORPHA:65, frequent)
- CBY1 (chibby 1, beta catenin antagonist): Isolated Joubert syndrome (ORPHA:475, occasional)
- LCA5 (lebercilin LCA5): Leber congenital amaurosis (ORPHA:65, frequent)
- SUFU (SUFU negative regulator of hedgehog signaling): Isolated Joubert syndrome (ORPHA:475, occasional)
- USP45 (ubiquitin specific peptidase 45): Leber congenital amaurosis (ORPHA:65, frequent)
- TXNDC15 (thioredoxin domain containing 15): Meckel syndrome (ORPHA:564, very frequent)
- OFD1 (OFD1 centriole and centriolar satellite protein): Isolated Joubert syndrome (ORPHA:475, occasional)
- CRPPA (CDP-L-ribitol pyrophosphorylase A): muscular dystrophy-dystroglycanopathy (congenital with brain and eye anomalies), type A, 7 (OMIM:614643)
- CRX (cone-rod homeobox): Leber congenital amaurosis (ORPHA:65, frequent)
- POMT2 (protein O-mannosyltransferase 2): muscular dystrophy-dystroglycanopathy (congenital with brain and eye anomalies), type A2 (OMIM:613150, occasional)
- TUBB4B (tubulin beta 4B class IVb): Leber congenital amaurosis (ORPHA:65, frequent)
- HSPG2 (heparan sulfate proteoglycan 2): Dyssegmental dysplasia, Silverman-Handmaker type (ORPHA:1865, occasional)
- CSPP1 (centrosome and spindle pole associated protein 1): Isolated Joubert syndrome (ORPHA:475, occasional); Joubert syndrome 21 (OMIM:615636, 1/18); Meckel syndrome (ORPHA:564, very frequent)
- PDE6D (phosphodiesterase 6D): Isolated Joubert syndrome (ORPHA:475, occasional)
- AHI1 (Abelson helper integration site 1): Isolated Joubert syndrome (ORPHA:475, occasional); Joubert syndrome with ocular anomaly (ORPHA:220493, occasional)
- INPP5E (inositol polyphosphate-5-phosphatase E): Isolated Joubert syndrome (ORPHA:475, occasional); Joubert syndrome with ocular anomaly (ORPHA:220493, occasional)
- GDF6 (growth differentiation factor 6): Leber congenital amaurosis (ORPHA:65, frequent)
- ALMS1 (ALMS1 centrosome and basal body associated protein): Leber congenital amaurosis (ORPHA:65, frequent)
- TMEM237 (transmembrane protein 237): Isolated Joubert syndrome (ORPHA:475, occasional); Joubert syndrome 14 (OMIM:614424, 7/19); Joubert syndrome with renal defect (ORPHA:220497, occasional); 2 more
- EOGT (EGF domain specific O-linked N-acetylglucosamine transferase): Adams-Oliver syndrome (ORPHA:974, occasional)
- ALX3 (ALX homeobox 3): Frontorhiny (ORPHA:391474, frequent)
- IFT74 (intraflagellar transport 74): Isolated Joubert syndrome (ORPHA:475, occasional)
- B9D1 (B9 domain containing 1): Isolated Joubert syndrome (ORPHA:475, occasional); Meckel syndrome (ORPHA:564, very frequent)
- GUCY2D (guanylate cyclase 2D, retinal): Leber congenital amaurosis (ORPHA:65, frequent)
- KIAA0753 (KIAA0753): Isolated Joubert syndrome (ORPHA:475, occasional)
- ARL3 (ARF like GTPase 3): Isolated Joubert syndrome (ORPHA:475, occasional)
- PCYT1A (phosphate cytidylyltransferase 1A, choline): Leber congenital amaurosis (ORPHA:65, frequent)
- RBPJ (recombination signal binding protein for immunoglobulin kappa J region): Adams-Oliver syndrome (ORPHA:974, occasional)
- POLR1B (RNA polymerase I subunit B): Treacher-Collins syndrome (ORPHA:861, occasional)
- ARL13B (ARF like GTPase 13B): Isolated Joubert syndrome (ORPHA:475, occasional)
- ZNF423 (zinc finger protein 423): Joubert syndrome with oculorenal defect (ORPHA:2318, occasional)
- RPGRIP1 (RPGR interacting protein 1): Leber congenital amaurosis (ORPHA:65, frequent); Meckel syndrome (ORPHA:564, very frequent)
- IMPDH1 (inosine monophosphate dehydrogenase 1): Leber congenital amaurosis (ORPHA:65, frequent)
- DLL4 (delta like canonical Notch ligand 4): Adams-Oliver syndrome (ORPHA:974, occasional)
- RPGRIP1L (RPGRIP1 like): Joubert syndrome with renal defect (ORPHA:220497, occasional); Joubert syndrome 7 (OMIM:611560); Meckel syndrome (ORPHA:564, very frequent)
- GRIP1 (glutamate receptor interacting protein 1): Fraser syndrome (ORPHA:2052, occasional)
- FGFR3 (fibroblast growth factor receptor 3): Thanatophoric dysplasia type 2 (ORPHA:93274, occasional)
- ARMC9 (armadillo repeat containing 9): Isolated Joubert syndrome (ORPHA:475, occasional)
- CEP104 (centrosomal protein 104): Isolated Joubert syndrome (ORPHA:475, occasional)
- SPATA7 (spermatogenesis associated 7): Leber congenital amaurosis (ORPHA:65, frequent)
- FRAS1 (Fraser extracellular matrix complex subunit 1): Fraser syndrome (ORPHA:2052, occasional); Fraser syndrome 1 (OMIM:219000)
- OTX2 (orthodenticle homeobox 2): Leber congenital amaurosis (ORPHA:65, frequent)
- CPLANE1 (ciliogenesis and planar polarity effector complex subunit 1): Isolated Joubert syndrome (ORPHA:475, occasional)
- IFT140 (intraflagellar transport 140): Leber congenital amaurosis (ORPHA:65, frequent)
- MKS1 (MKS transition zone complex subunit 1): Isolated Joubert syndrome (ORPHA:475, occasional); Joubert syndrome with ocular anomaly (ORPHA:220493, occasional); Meckel syndrome (ORPHA:564, very frequent)
- TMEM67 (transmembrane protein 67): Isolated Joubert syndrome (ORPHA:475, occasional); COACH syndrome 1 (OMIM:216360, 2/12); Meckel syndrome (ORPHA:564, very frequent)
- LSM7 (LSM7 homolog, U6 small nuclear RNA and mRNA degradation associated): leukodystrophy and cerebellar atrophy (OMIM:621191, 1/1)
- KATNIP (katanin interacting protein): Isolated Joubert syndrome (ORPHA:475, occasional)
- PIBF1 (progesterone immunomodulatory binding factor 1): Isolated Joubert syndrome (ORPHA:475, occasional)

Further genes annotated to more specific terms (34):
- C2CD3 (C2 domain containing 3 centriole elongation regulator)
- SIX3 (SIX homeobox 3)
- GMPPB (GDP-mannose pyrophosphorylase B)
- STIL (STIL centriolar assembly protein)
- CDON (cell adhesion associated, oncogene regulated)
- TMTC3 (transmembrane O-mannosyltransferase targeting cadherins 3)
- TGIF1 (TGFB induced factor homeobox 1)
- HOXD13 (homeobox D13)
- FKRP (fukutin related protein)
- CYP26B1 (cytochrome P450 family 26 subfamily B member 1)
- PTCH1 (patched 1)
- SF3B2 (splicing factor 3b subunit 2)
- NODAL (nodal growth differentiation factor)
- SMO (smoothened, frizzled class receptor)
- CRIPTO (cripto, EGF-CFC family member)
- SHH (sonic hedgehog signaling molecule)
- FGF8 (fibroblast growth factor 8)
- ALX1 (ALX homeobox 1)
- DLL1 (delta like canonical Notch ligand 1)
- ESCO2 (establishment of sister chromatid cohesion N-acetyltransferase 2)
- COL18A1 (collagen type XVIII alpha 1 chain)
- VSX1 (visual system homeobox 1)
- POMGNT1 (protein O-linked mannose N-acetylglucosaminyltransferase 1 (beta 1,2-))
- ZIC2 (Zic family zinc finger 2)
- GLI2 (GLI family zinc finger 2)
- LARGE1 (LARGE xylosyl- and glucuronyltransferase 1)
- FILIP1 (filamin A interacting protein 1)
- DISP1 (dispatched RND transporter family member 1)
- B4GAT1 (beta-1,4-glucuronyltransferase 1)
- POMK (protein O-mannose kinase)
- FOXH1 (forkhead box H1)
- LAMB1 (laminin subunit beta 1)
- GAS1 (growth arrest specific 1)
- POMT1 (protein O-mannosyltransferase 1)

Phenotype: Encephalocele
A neural tube defect characterized by sac-like protrusions of the brain and the membranes that cover it through openings in the skull.
Identifier: HP:0002084
Synonyms: Bifid skull; Cranium bifidum
Parent terms: is a Cephalocele; is a Open neural tube defect
Child terms with annotated genes: Occipital encephalocele (38); Cranium bifidum occultum (3); Meningoencephalocele (5); Anterior encephalocele (18); Parietal encephalocele (1); Basal encephalocele (1)
